DGIdb Drug Targets 2026
Organism: Homo sapiens
Source: Harmonizome
Sets of proteins targeted by drugs by data aggregation

## NIP-142
Genes: KCNJ5

## [AC-D-2NAL1,D4CPA2,D-3PAL3,6,LEU8, D-ALA10]GNRH-II
Genes: GNRHR

## TAUROCHOLIC ACID
A bile acid taurine conjugate of cholic acid that usually occurs as the sodium salt of bile in mammals. (Chemical Entities of Biological Interest Ontology, CHEBI_28865)
Genes: CEL, SLC10A2

## CARBENOXOLONE SODIUM
Genes: NFE2L2

## [D-TRP32]NPY
Genes: NPY5R, NPY2R

## CARDIOTROPHIN-1
Genes: CTF1

## TYD-68
Genes: TYK2

## CDK INHIBITOR AT7519
Genes: CDK2

## DHA-PACLITAXEL
Genes: IL2RA

## U-II-(4-11) (HUMAN)
Genes: UTS2R

## FMET-ILE-VAL-ILE-LEU
Genes: FPR1

## NAFCILLIN SODIUM
Genes: GLS

## IOPANOIC ACID
Genes: NFE2L2

## COMPOUND 11D [PMID: 34406006]
Genes: GPBAR1

## (S)-CETIRIZINE
Genes: HRH1

## ATRACURIUM
A diester compound consisting of pentane-1,5-diol with both hydroxyls bearing 3-[1-(3,4-dimethoxybenzyl)-6,7-dimethoxy-2-methyl-3,4-dihydroisoquinolinium-2(1H)-yl]propanoyl groups. (Chemical Entities of Biological Interest Ontology, CHEBI_2914)
Genes: CHRNA2, CHRNA1, CHRNA3, CHRNA4, CHRNA7

## CYT-6091
Genes: TNFRSF1A, TNFRSF1B

## ORIC-101
Genes: NR3C1

## TMP-301
Genes: GRM5

## COMPOUND 3A [BADOLATO ET AL., 2019]
Genes: GPR55

## GAMMA-LINOLENIC ACID
A C18, omega-6 acid fatty acid comprising a linolenic acid having cis- double bonds at positions 6, 9 and 12. (Chemical Entities of Biological Interest Ontology, CHEBI_28661)
Genes: CASP6, KAT2A, POLH, POLI, POLK, VDR

## [125I]S70254
Genes: MTNR1B

## BMN-044
Genes: DMD

## IMIPENEM-CILASTATIN SODIUM
Genes: IL6

## ISOPROPAMIDE
Genes: CYP2D6

## COMPOUND 18 [PMID: 34212719]
Genes: MAP3K14

## COMPOUND 14 [PMID: 24900428]
Genes: CSNK1G2, CSNK1A1, CSNK1D

## PIRENZEPINE HYDROCHLORIDE
Genes: EHMT2

## ERYTHROMYCIN STEARATE
Genes: MRPL36, RPSA

## COMPOUND 27 [PMID: 19854648]
Genes: EIF2AK1

